# positive regulation of focal adhesion disassembly

Organism: Bos taurus
Source: Gene Ontology annotations
Aspect: biological process
Evidence codes: IEA electronic annotation; ISS sequence or structural similarity

Any process that activates or increases the frequency, rate or extent of disaggregation of a focal adhesion into its constituent components.

Genes annotated directly (4):
- PAK4 (p21 (RAC1) activated kinase 4): involved in, IEA
- ARF6 (ADP ribosylation factor 6): involved in, IEA
- RHOU (ras homolog family member U): involved in, ISS
- MAPRE2 (microtubule associated protein RP/EB family member 2): involved in, IEA

Identifier: GO:0120183
Parent terms: is a regulation of focal adhesion disassembly; is a positive regulation of cell-substrate junction organization
Regulates: positively regulates focal adhesion disassembly
